ABalpppaapv
Caenorhabditis elegans, Alliance of Genome Resources curated wild-type expression

embryonic cell

Identifier: WBbt:0006394
Parent terms: is a apoptotic cell; is a embryonic cell

Genes expressed here (2):
- egl-18 (Putative transcription factor egl-18): (Nematoda Life Stage, in situ reporter) PMID:11532911
- elt-6 (Transcription factor elt-6): (Nematoda Life Stage, in situ reporter) PMID:11532911
